# impa1

Organism: Homo sapiens
Source: Harmonizome dataset GeneRIF Biological Term Annotations
Set type: biological term
Association: gene-biological term associations from literature-supported statements describing functions of genes
Measurement: association by literature curation

inositol(myo)-1(or 4)-monophosphatase 1. This gene encodes an enzyme that dephosphorylates myo-inositol monophosphate to generate free myo-inositol, a precursor of phosphatidylinositol, and is therefore an important modulator of intracellular signal transduction via the production of the second messengers myoinositol 1,4,5-trisphosphate and diacylglycerol. This enzyme can also use myo-inositol-1,3-diphosphate, myo-inositol-1,4-diphosphate, scyllo-inositol-phosphate, glucose-1-phosphate, glucose-6-phosphate, fructose-1-phosphate, beta-glycerophosphate, and 2'-AMP as substrates. This enzyme shows magnesium-dependent phosphatase activity and is inhibited by therapeutic concentrations of lithium. Inhibition of inositol monophosphate hydroylosis and subsequent depletion of inositol for phosphatidylinositol synthesis may explain the anti-manic and anti-depressive effects of lithium administered to treat bipolar disorder. Alternative splicing results in multiple transcript variants encoding distinct isoforms. A pseudogene of this gene is also present on chromosome 8q21.13. [provided by RefSeq, Dec 2014] (NCBI Entrez Gene Database, 3612)

Genes (2):
- IMPA1 (inositol monophosphatase 1)
- IMPA2 (inositol monophosphatase 2)
